# DNA replication preinitiation complex

Organism: Xenopus tropicalis
Source: Gene Ontology annotations
Aspect: cellular component
Evidence codes: IBA biological aspect of ancestor

A protein-DNA complex assembled at eukaryotic DNA replication origins immediately prior to the initiation of DNA replication. The preinitiation complex is formed by the assembly of additional proteins onto an existing prereplicative complex. In budding yeast, the additional proteins might include Cdc45p, Sld2p, Sld3p, Dpb11p, DNA polymerases, and others; in fission yeast the GINS complex is present.

Genes annotated directly (2):
- cdc45 (cell division cycle 45): part of, IBA
- orc3 (origin recognition complex subunit 3): part of, IBA

Further genes annotated to more specific terms (10):
gins1, gins2, gins3, gins4, mcm2, mcm4, mcm5, mcm6.2, mcm7, zmcm3

Identifier: GO:0031261
Synonyms: pre-IC
Parent terms: is a protein-DNA complex; is a nuclear protein-containing complex; part of nucleoplasm
Child terms with annotated genes: GINS complex (4); CMG complex (7)
